Organism: Homo sapiens
Source: ChEA3 tissue library, prostate
Content: genes co-expressed with the factor in samples of this tissue

Co-expressed genes (300):
OR6K4P, KRT8P13, VGLL2, TNNC1, OR6N1, TRBV6-4, MYL1, ACTA1, RP11-89M20.1, PPDPFL, RP11-554D15.2, RP11-96A1.4, DEFT1P2, ASB10, HJV, CTD-2367A17.1, FERD3L, RP11-134G8.2, CLEC2L, TRBV7-4, TRBJ2-2, ZSWIM2, RP1-229K20.5, OR10AC1, TRBJ2-2P,
HIGD1AP11, PPP1R3A, TRBV21-1, PF4V1, RTP2, TRBV7-3, TRBV6-1, HSPB3, TRBV4-3, AF228730.8, RP11-210H10__A.1, AC008427.2, C6orf58, KLHL41, TRBV6-6, LMOD2, RP11-513O17.1, TMEM244, TRBJ2-6, APOBEC2, OR5K2, NOX3, MYOZ2, LINC03043, ARMH2,
ABHD17AP3, LINC00265-2P, GS1-388B5.1, SMYD1, RP11-114M5.3, DGAT2L7P, XIRP2, MTCO2P33, KLHL40, SLC35D3, AC018735.1, TRBV4-1, AKR1D1P1, TRBV11-1, MYL3, MIX23P1, RPL32P9, TRBV5-1, TBXT, TRIM60P17, GSTA6P, RP3-391O22.1, CTD-2186M15.1, CASQ1, DCANP1,
GLULP5, RP11-451G4.2, NCF1B, PPP1R17, AC073850.6, TRBV3-1, AC080125.1, HAUS1P1, RP11-815N9.2, TNNI1, TINAG, ANKRD23, TRDN, RP11-766F14.2, RP11-402J7.2, LHX8, MYOT, AL121578.7, RP11-541H12.1, SMCO1, AF224669.3, DUSP26, CACNA1S, MUSTN1, CHRNA6,
RP11-329A14.1, TRBV30, CD200R1L, TRBV29-1, TREML4, RP11-611L7.2, BP-2171C21.5, SOFU1, CAV3, CNN2P9, LY6G6F, HNRNPA1P21, LTA, ACTBP8, TREML1, H4C12, AL672296.1, ABC7-481722F1.1, TRIM55, NCR3, YIPF7, ALG1L13P, PAX3, LTB, DCDC2C,
GIMAP1-GIMAP5, MED28P8, PPBP, RPS26P3, MYOM2, RP11-1081K18.1, CCR8, AK3P3, TMEM151B, PRKAG3, YBX1P4, PTCRA, ACTN2, TNFRSF10C, RP5-966M1.4, TREM1, TRBV19, NCF1, MUC22, RP11-59O2.1, AC019206.1, ANK1, LRRC53, NAT8, RP11-528A10.1,
AC096582.9, DMTN, FBXO40, WI2-1896O14.1, TACR3, CALCR, KLHL31, MYOC, TMCC2, TRIM15, HHATL, PF4, RPSAP15, YWHAEP5, GYPA, TRIM54, TMOD4, CKMT2, GPR15, TUBB8P7, FABP3, GPR25, RP3-525L6.2, FAM162B, PXT1,
TXLNB, GYPC, FKBP6, SPTA1, LRIT3, SPHAR, TRBV20-1, INTS4P2, RP4-814D15.2, PAQR9, RPL21P44, IL4, ASB5, NCF1C, BHLHE22, TRIM10, HSPA8P15, RP11-116B13.1, RP11-460N20.7, CXCR2, LY6G6D, TIMP4, MTLN, TAFA1, LMX1A,
HTATSF1P2, MEIKIN, AC055733.1, TREML3P, XIRP1, LRRC3B, VNN2, RHAG, RP1-179N16.3, ITLN1, RBBP4P3, CLCN1, CETN4P, RP11-427P5.3, RP11-652G5.2, CXCR1, CICP3, SPHKAP, EIF4EBP1P1, LST1, RNF133, ARPP21, THEMIS, HK3, S100A1,
CTC-224D3.1, TRBV6-5, STX11, GAPDHP42, PLN, HMGCLL1, GPSM3, PGAM2, LY75-CD302, TAGAP, CLEC3B, RP11-83M16.3, NT5DC4, MEOX2, RP4-756H11.5, RP3-347M6.1, MYOZ3, KCNH7, SELL, DEFA8P, TSPO2, DOK2, WBP1LP2, P2RY13, KCTD8,
RP11-379K17.5, RP11-411B10.4, FCGR3B, IP6K3, PROK2, GCA, RP1-179P9.3, OTOF, SNCA, DOK3, CCL26, MYBPH, STRADB, MGAM, POPDC3, CMYA5, AC008592.3, RP11-252I14.2, LEP, ADRA1B, RP11-678L1.1, BNIP3P11, TRAT1, SNCB, PCARE,
C5orf58, RP11-251G23.2, RIIAD1, RP11-532F6.2, NCF2, RP1-131F15.2, NKAIN2, SKP1P1, RP1-302G2.5, AOAH, RP1-199J3.5, PRRT4, RP11-365F18.1, SHISA4, AC004951.5, BIN1, AC019050.1, HSPB7, PLEK, CASQ2, CD36, SLC25A37, UGT1A9, HS3ST5, AC104058.1

Transcription factor: KLF14 (KLF transcription factor 14)
